Organism: Nakaseomyces glabratus CBS 138
Source: Gene Ontology annotations
Aspect: cellular component
Evidence codes: IEA electronic annotation

Genes annotated directly (3):
- CAGL0J09108g: part of, IEA
- CAGL0M05137g: part of, IEA
- CAGL0J02156g: part of, IEA

Further genes annotated to more specific terms (11):
CAGL0E04752g CBF3D CAGL0B01589g CAGL0L02629g CAGL0K01199g RAD6 CDC53 BRE1 CAGL0I04576g CAGL0J02618g RBX1

GO term: ubiquitin ligase complex
A protein complex that includes a ubiquitin-protein ligase and enables ubiquitin protein ligase activity. The complex also contains other proteins that may confer substrate specificity on the complex.
Identifier: GO:0000151
Parent terms: is a intracellular protein-containing complex; is a transferase complex
Child terms with annotated genes: nuclear ubiquitin ligase complex (6); cullin-RING ubiquitin ligase complex (8); HULC complex (2); Dsc E3 ubiquitin ligase complex (1)
